Disease: choriocarcinoma
Species: Caenorhabditis elegans
Database: Alliance of Genome Resources disease annotations
Description: A placenta cancer that has material basis in trophoblastic cells.
Identifier: DOID:3594
Synonyms: Choriocarcinomas; chorioepithelioma
Parent terms: is a placenta cancer; is a adenocarcinoma; is a trophoblastic neoplasm
Evidence codes: IEA electronic annotation

Associated genes (5):
- cri-2 (Putative metalloproteinase inhibitor tag-225): marker via orthology, IEA based on TIMP3 (Hsa)
- daf-2 (Insulin-like receptor subunit beta;Protein kinase domain-containing protein;receptor protein-tyrosine kinase): implicated via orthology, IEA based on INSR (Hsa)
- egl-17 (uncharacterized protein): marker via orthology, IEA based on FGF8 (Hsa)
- F59F5.3 (Protein kinase domain-containing protein): marker via orthology, IEA based on PDGFRB (Hsa)
- pvf-1 (Platelet-derived growth factor (PDGF) family profile domain-containing protein): marker via orthology, IEA based on PDGFB (Hsa)
